Organism: Homo sapiens
Source: Harmonizome dataset Klijn et al., Nat. Biotechnol., 2015 Cell Line Gene Expression Profiles
Set type: cell line
Association: gene-cell line associations by differential expression of gene across cell lines
Measurement: gene expression by RNA-seq

High expression (936):
NHSL1-AS1, CFAP20DC, VEPH1, NHSL1, HIF1A-AS2, ARHGAP5-AS1, PCNP, PCMT1, OXSM, THBS2, SDCBP, SGK1, FNTB, CHURC1-FNTB, SMIM30, MKRN1, MAD2L1BP, FBXL4, SNRPB2, TRAF3IP2, OSGEPL1, ZNF654, DYNLT3, ZNF441, NPR1,
FRMD4A, YIPF4, SLC27A3, MT-TW, NR4A2, XYLB, WWTR1, CTHRC1, MT-TH, NMD3, CGGBP1, ZBTB11, INPP5F, MT-TR, MT-TI, RNF125, CLDN20, ARHGAP5, TMEM67, GGNBP2, ST3GAL5, TRIB2, TSPAN14, TUBB4A, KLF9,
MT-TG, FBXO7, DDTL, ETV5, LOC100132215, DDT, WDR91, TIMMDC1, WDFY1, CNTD1, LNPK, TFB1M, PIP4P2, EHBP1, NIT2, CNOT4, CMTM7, RMP64, ZNF697, RBAK, TMEM17, CCDC50, SLC37A3, SLC16A6, SLC5A4,
SLC44A1, IFT81, HIF1A, MTIF2, C22orf15, CRTAP, HTR2B, ITGB8, FAM86DP, ZNF12, AMD1, TBC1D19, TMEM87B, GOLGA4, MT-TQ, OSTM1, ABCG5, ZSCAN21, SLC35A5, SERPINE2, SNX10, NUP50, PFKFB4, ANXA5, REV3L,
LOC728715, ATP6V1B2, USP19, DHFR2, RPS6KA5, MT-TK, SLC24A5, RBM43, KAT2B, APOLD1, KLHL20, MT-CO2, LUZP6, MTPN, TMEM230, FARP2, SSBP1, MT-TE, NDUFB5, GNS, PROS1, SLC18B1, ZKSCAN5, TNFRSF19, FASTKD2,
ATP1A1-AS1, ZCCHC9, TMEM60, NOAZFP, SPCS1, GPR137B, CEBPZOS, PREP, USP4, UBXN8, PIK3R4, HEY1, MT-TP, FOXN2, DNAAF1, POLK, KCTD20, MTERF1, MT-TS1, ATP5F1EP2, DUSP10, ZC3H13, SH2B3, GTF3C3, SRRD,
ZNF337, TOMM7, FAM120B, TMEM33, STX7, DHX36, TMEM209, MYEF2, C8orf44-SGK3, LOC100289097, CTSL, RWDD2B, CCDC88A, GLT8D1, ZC3HC1, SGK3, MOSPD2, INPP4B, YPEL2, TOP2B, LGALS3, GLMP, STOM, S100A1, CBR3-AS1,
MKLN1, C7orf25, MITF, TBC1D7, ASAH1, PIGH, ARMC9, CRIPT, SNHG16, MIR4647, BECN1, LOC100129931, AEBP1, ZNF197, NCBP2, PLTP, USP45, MXI1, NDUFA5, SPRY4, SERINC1, FRMD6-AS1, MYO5A, PSMD6, TENT5A,
TGDS, FAM162A, LONRF1, CNBP, GBE1, THOC7, RAB7A, METTL2B, PARVB, CTSZ, AZI2, RFTN2, GPD2, LOC100134091, GPR62, TDRD7, BACE2, LINS1, EHHADH-AS1, C6orf120, SACM1L, BIN3, DUSP19, GSTO1, ZBED8L,
FCMR, DLEC1, EIF3D, ANKRD28, POLR3G, PRKAR1A, NUP50-DT, TDRD3, ZNF624, OAF, BCAS3, GNPTAB, MRAP, SDC3, MOSMO, ZMAT3, SLC39A10, PLEKHH2, ARV1, MMADHC, HMG20B, ZNF189, FBXO11, ABHD17C, TMEM106B,
WDR3, MFSD1, LYST, VAT1, CPOX, ST6GALNAC2, MRPL40, RENBP, DNAJB7, TRIM32, HK2, PLEKHH1, MT-ND6, DUSP4, MTND2P28, ZFYVE16, CEP70, MT-ND4L, CEP85L, MREG, ANKS1A, CYP2U1, PIGP, SLC4A7, SORBS1,
RELL1, AP1S2, LOC643387, PTPN12, RNASEK, OSBPL1A, ACP5, ZNF160, LRGUK, CD63, TRAK2, GPNMB, LYSET, ATP6V1F, SND1, SEC11A, CTNNB1, ARNT2, KBTBD2, RAB38, EIF1B, TNFSF13B, KDELR3, ESF1, BCL2A1,
CREB3L2, KCNAB3, NAALAD2, RPS6KA2, HBP1, WDR12, RNF146, MKLN1-AS, EXOC4, GPM6B, ZNF225, TMEM229B, NFE2L2, TBC1D14, PTPRG-AS1, UBP1, MFSD12, HPS4, PINX1, KDM3A, GLB1L, SNX25, SYCP3, COQ3, ZFYVE1,
STK4-DT, CBR3, ARLN, MIR4709, GNL3, LOC100506459, FXR1, ACSL3, LYRM2, RAP2B, TRIM33, ZC3H7A, CYP27A1, ZNF394, HMGXB4, GDF15, COPG1, STRADB, ACAP2, SLC31A1, MLANA, BCL2L13, STXBP1, TSNAX, THAP6,
CILP2, TRPV2, DDX1, PCBP4, DPH3P1, CEBPZ, PACSIN2, ZNF800, SLC25A26, MEX3C, BNIP3L, EIF4A2, DESI1, TCFL5, ATP6V1E1, MT-TD, ZNF343, ATOX1, BBX, TXNRD3, NFX1, MISO1, ZNF451, CALU, NDUFS1,
ZNF700, PRKCD, ACVR2B-AS1, LIPT1, IL1RAP, GSK3B, SEC63, STXBP5, IFI16, CDK2, NIFK-AS1, HPS5, ZNF440, MT-CO1, CAPN3, TBC1D10A, EOGT, PEX12, TRMT10C, ABCA5, TBX19, RDH11, RNF14, P2RX6, CEP41,
TNFRSF14, TTYH2, HADHB, HEXB, MRPL44, FMO4, MIR3911, CLN8, SLC35B4, ERP44, PMEL, ZNF658, LBX2-AS1, NDRG1, GXYLT2, MT-TT, SASH1, COPG2, SLC19A2, SAMM50, CLCN3, MTX2, RHOQ, TMF1, SUMF2,
ATM, USP16, UBL3, KCNAB1, WIPI1, MT-ATP8, AGK, ST6GAL1, NAPEPLD, HUS1, MED15, NBR1, GULP1, RRAGD, MOB1B, MIMS2, ATG14, AARS2, MAPK1, WDSUB1, ZUP1, MDFIC, NT5DC1, SMPDL3A, MELTF,
MFF, NPC2, SLC38A6, IRS2, UBA3, ZNF106, MIMS1, SPMIP4, LRRC58, STAM, RMND1, RPL24, NPAT, TRIQK, GTPBP10, SUCLG2, NUBPL, PTPN23, IFT56, CRYZL1, IFT172, NRCAM, AP3M2, DPY19L3, CBX3,
C9orf85, WDR26, ARL6IP5, GSN, FAM229B, PES1, PEX11A, FRG1BP, RIPK4, LOC642236, ARF4, SCFD2, TBC1D16, NSUN3, THOC5, LOXL3, RCAN1, ACAA1, CHPT1, HSPBAP1, RSPH9, SLC71A2, IFNGR2, PDE12, PLEKHA5,
TEKTIP1, TOR1AIP2, QTRT2, APEH, MPZ, SLC27A1, PRKD3, AIDA, RPF2, CTSK, HSPA6, ANAPC13, MELTF-AS1, FMN1, RBM48, LINC00963, KRIT1, FXYD3, LBX2, MRPL50, PCTP, POP1, LSMEM1, GAS6-AS1, TASOR,
ABHD6, RBMS1, DIRAS1, MRPL35, ZFYVE26, GCFC2, ZNF184, DNAJC13, EIF5B, TANC1, KANSL1L, CMC1, FOXRED2, YWHAZ, SAT1, LOC100289495, INTS9, FXYD5, MIR635, DENND6A, RNF19A, IBTK, CCNC, ITGA7, CDC27,
BACH1, SPRED1, CDK19, APOC1, PIR, PAQR8, RPP14, POLH, ZNF14, FKBP1A, MRPS33, STON1, GMPR, BBS5, ATP6V1C1, HACL1, PLOD3, P4HA1, SNX4, IER3IP1, PIR-FIGF, ZNF277, GRSF1, ITPKB, RNASEK-C17orf49,
ATP1B3, COPB2, TMEM64, SAT2, SPAG17, DZIP3, DLD, APOBEC3C, QDPR, RAB5B, RBM28, DNAJB11, NUP43, FARSB, MTRES1, RWDD1, EFCAB10, ZNF555, RNF144A, CBLL1, LRP12, FKBP15, IL12RB2, FMNL2, BRI3,
RARB, TRIM4, NAGA, ZCWPW2, AKAP6, NGLY1, MT-ATP6, NPAS1, KLHL41, FASTKD1, TIMM50, SNRK, RAD51B, PGAP1, ORC5, SHQ1, FYN, NFXL1, FHL2, ARL13B, PRNP, ARHGAP18, ASCC3, CA14, RNF114,
ETV1, RNF20, BCAP29, RDH12, ATP1A1, TNKS2-DT, LOC283588, CPNE5, SLC35G1, BFAR, OSBPL10, USP53, FKBP7, USP33, BAMBI, GPCPD1, NES, JAZF1, AMMECR1L, BTG3, LHFPL2, UQCRBP1, TMEM260, GYG2, SEPTIN7,
OPN1SW, NCK2, LOC100130357, TCAF2, CNP, CSPG4, CCDC175, TMEM87A, EGLN1, TMEM115, PIK3C3, FAM91A1, ZNF557, TYW5, NPR2, MAGI2, H2BC6, SLC43A3, PHLPP1, ELP6, TEX10, RINT1, RIOX2, ARMC10, KLHDC10,
PCGF1, COL9A3, SPRED2, LOC100128077, MERTK, CYCS, RPL23AP82, MARCHF7, PPP4R2, MT-ND5, CTSA, POLB, KREMEN1, ZBTB24, ETV4, FKTN, CERT1, MIX23, WASL, ITGB5, HELZ, NUS1, FYCO1, FHIT, PIK3CB,
CREM, VLDLR, DCTN6, MT-TN, RAB3A, SPAG4, B4GALT6, RNF31, SRBD1, KLHL24, HOXB7, THEM4, MDH1, ZNF433, TAX1BP1, CLASP2, CHST6, RCN2, MIEF1, MIR4742, ZBTB6, C6orf62, RABGGTB, MFN1, SEC22A,
MORC3, CDC16, FMC1, EIF4EBP3, LMLN, TMEM168, GABARAP, TEFM, ZNF625-ZNF20, SWAP70, EHHADH, VPS26C, EIF3L, ZNF616, CHRNE, MGC16275, SRPK2, CCDC66, FRMD4B, SMS, PTTG1IP, ACTR10, HTRA2, TMED10, FZD6,
VGF, SIRPA, TPI1P2, TMEM45A, RASSF3, ATP6V1A, ADSS2, MIR3654, TULP4, AFG1L, TRIM2, PHC1, LEPROTL1, SMO, RARS2, COPZ2, AKAP9, TNPO3, CYBRD1, NRP2, COQ10B, ASNSD1, LRRC34, CD22, SPON2,
ST3GAL4, ZNF706, GATAD1, TTC21B, SORT1, FZD1, SH3BP5, IQUB, SVIL, TIGAR, PTP4A1, ESCO2, CTSB, HHAT, FKBP14, NORAD, DYNC1LI1, PMP22, IGF1R, BZW2, ATRN, BTN3A2, TMEM248, SNX9, NAGLU,
ZNF20, GAD1, FAXDC2, RPL22L1, MMUT, DHX33, CNOT10, GREB1, ZBED8, SLC23A2, TTL, USP48, ROBO1, RPS27L, ZNF57, ENO2, C2orf76, PHACTR1, MPHOSPH10, MBOAT1, PRKACB, NDUFV3, DCBLD2, MCMDC2, ECHDC1,
ABHD10, GNG10, DET1, SLC35B2, FAM167B, SSR1, CDCP2, IGF2BP2, LOC100506124, SAMTOR, STMP1, RPL35A, PMS2CL, LOC100129550, STXBP3, TMEM181, GET1, GPD1L, COG5, CDK5R1, GTF2H5, ZNF564, FPGT, NUDT12, SLC26A6,
TMTC2, RPAIN, FAHD2A, DAD1, LPAR6, WDR5B, VMA12, ZC3H6, TXN2, CD55, NPHP3-ACAD11, CNIH3, SLC26A4, OMA1, UNC50, JKAMP, EGFL8, TOR1AIP1, SFT2D1, TTC23, TSC22D4, POT1, LOC401320, PLXNC1, UQCC5,
ARHGAP31, LOC100133091, SSR4P1, RNF13, GZF1, MORN2, ATP6V1H, UFL1, HLTF, METTL8, OPA1, LOC100132352, CNST, SPAG8, PTPRG, TANGO2, KLHL28, VPS50, SLC2A13, TMEM50B, COPS8, DEMA1, DECR1, RWDD2A, LRP2BP,
ZBTB1, RMDN1, PANK2, TPP1, CRYBG3, LYPLAL1, TRIM9, NPHP3, R3HCC1L, UPP1, BEST1, ARSG, MBLAC2, SLC1A4, LUC7L2, LDB3, H2AC20, FAM8A1, LOC648771, SPRY2, ARPC1B, BTN2A2, TBC1D8B, ACO2, FUCA2,
ZNF79, MT-TA, PPIL4, USE1, ACVR1, HLA-F-AS1, SLC26A2, SNX14, DCTN4, NANP, CCNH

Low expression (651):
SRRM2-AS1, DNASE1L2, SMG1P7, SMG1P1, NOXO1, PPP4C, PPP5D1P, GFER, KCTD2, MIR4749, MRPL49, MIR3661, KCNK7, ZNF232, GUCA1B, GNAL, DNAAF8, NFKBIB, ZBED1, LOC399491, TCAP, SMCR8, NFKBIA, POGLUT2, RCE1,
RAB40C, AKT2, SCARNA10, LOC439994, HEXD, U2AF2, INO80E, TMEM160, RPS6KB2, MARK2, AKAP17A, GDPD3, GNMT, LINC02878, CARINH, H2BC11, BEND3P3, MED29, FTH1P3, CAMK2G, MIR658, PTPRCAP, TMPO-AS1, CFB, ANTKMT,
C1orf35, C19orf47, C1orf122, FAM89B, CEP72, SNORA69, KAT8, SVBP, CATSPER3, FNDC8, TERF2, PTPMT1, PIP5KL1, TRAF2, CTU1, SPINDOC, OVGP1, TSSC4, RAB35, PITX1, DEDD2, CCDC9, IL4I1, NPB, LTC4S,
LOC100130987, CDK2AP2, MIR762, CXCR5, TMEM217, MIR641, PYGM, FBXL14, PPP1CA, MARS1, MRPS34, UQCC3, LOC100133315, ASH1L-AS1, MYADML2, KCTD5, LTO1, DDX23, ZSWIM9, TBC1D10B, JUN, LOC100129924, POLR3E, MIR1227, ATF5,
CYP3A7, SRSF10, SNX15, GUSBP2, OTULIN, H3C4, CARD9, SPATA33, ZNF48, SMPD5, CIAO3, RNF121, TAF6L, ZC3H12B, IRF1, CORT, CCDC97, PGP, ERMAP, MAML1, STRA13, ZBTB42, BANF1, CELF1, MYLK2,
GNB1L, TAS1R3, CD2BP2, BAD, ADPRHL1, WFIKKN1, CPSF7, HMGA1P4, ZNF664-FAM101A, LOC100506499, PPP1R10, LINC01134, B9D2, SIPA1L3, USP30-AS1, RABEP2, CFAP119, ZNF346, LOC100129215, NKX3-1, CMYA5, TSC22D1-AS1, SNORD119, NUDT16L1, RASL11A,
MIR3610, NKPD1, RPP38-DT, RASSF7, MIR106B, ZNF780B, AJM1, PDPK1, GLS2, IGFALS, CSF1R, MFSD11, MORC2, SOWAHD, MIR4751, SPOCK2, CDAN1, DAP, CMTM1, FREY1, MACROH2A1, LEMD3, MIR4745, KMT5A, GLYR1,
SGK2, SPSB3, PPIP5K1, ACRV1, ZNF511, RNF40, LOC644961, LOC124685, HNRNPA0, DGKZ, ARHGAP9, KBTBD7, DOHH, NPIPA5, ZDHHC11, MICAL2, C19orf48P, MIR3916, TSEN54, ANKS3, MOB2, ITGAL, MED25, TTLL9, CKS1B,
DNAJB13, ZNF578, MIR4720, RNY5, SNORD34, S100A5, ATP5IF1, OGFOD2, SELPLG, UBN1, RPUSD1, TPD52L2, IRF3, SNORD103B, REL, LOC730081, ARAF, PCBD2, SETD1A, ANKEF1, GP1BA, MVD, JUND, LOC284837, TSR3,
NDUFS8, IGHMBP2, LOC100508782, ADPRS, IBA57, MUTYH, LOC730183, LOC100291105, TSTD1, PUSL1, SMCO4, KLHDC4, TBR1, RITA1, NBPF12, NOTUM, NR1H3, LOC100293044, PLCH2, EPHB2, CIMAP2, PAF1, HP11026, ARHGAP35, TENT4A,
PROM2, PADI2, MIR3153, IQCH-AS1, GPT2, EHD1, SPATA1, MB21D2, CRSP8P, SGF29, MAP3K14, KANSL2, PPIH, TAGLN, TFE3, TMEM79, YIF1B, ADAM8, ATAD3C, MIR636, DUSP8, HECTD4, BANP, KIF22, BRI3BP,
PROZ, ANP32CP, ADPGK-AS1, SMARCA5-AS1, NAA40, MIR3936HG, TRIM41, ARTN, PRDX1, GSK3A, SMG5, LIG1, LGALS9, ALDH2, TBX1, PMF1-BGLAP, NRF1, SIRT7, FBXL19, SMAD5-AS1, MCRS1, MAPK9, ZC3H12A, MYORG, DMAC2,
DUSP1, LOC100131655, SNORD23, SLC38A5, CHMP1A, CD14, PRH1-PRR4, UQCRFS1, NSDHL, KDM2A, TMEM222, E4F1, POLE, STX5, SNORD16, FCGBP, IGSF9, SRCAP, DDX54, MTF1, TAF1L, LRRC24, ADGRG2, VPS13A-AS1, SNORD20,
MPP7, SRSF4, CLTB, ZNHIT2, EBP, TIMM17B, BIVM, SLC35A2, JMJD7-PLA2G4B, PPP1R12B, CDCA5, RBM14, DGKE, KLHDC9, MED10, MIR4687, PSKH1, ARFGAP2, PMF1, CD160, ZDHHC18, SNORA50C, C15orf62, CDK10, GNRH2,
PRR14, CTBP1, NUP62, ZNRF1, PYM1, DEPP1, PAGR1, PEX5, UCP3, DDX11, R3HDM4, SOAT2, RIC8A, CREBBP, CDC42SE2, H1-2, LOC344967, HDAC7, LOC100294341, IL23A, SENP1, PGAM5, TOP3A, GRK2, DVL1,
TRAPPC5, MIR25, OAZ3, EDC4, JPH3, NFRKB, CTBP1-AS, GCGR, RNPS1, TMEM74B, ELOB, ZACN, PITHD1, BCL2L15, WNT9A, ZNF771, AXIN1, TMEM185A, TMUB1, ZNF865, H1-10, ZNF740, H2AX, OXTR, CABLES2,
DMAP1, TRAPPC12, SART3, MLST8, MIGA2, CRAMP1, PARD6A, ATG4B, RFESD, NUBP2, ARL17A, CSNK1G1, RCC1L, SLC7A5P2, C1orf159, SLC22A20P, THOC3, ACP7, INTS5, PTOV1, PBX1, RAB1B, SPATA2L, OTUB1, RAB27B,
DGKH, MZT2A, PRMT1, GRWD1, SSNA1, NELFB, C2CD3, GTPBP6, KEAP1, ADGRF3, POLR2G, LOC732360, PWWP2A, UNC13D, C12orf57, WRAP73, SCAF1, PANK3, PRKAG2, INO80C, BRICD5, SAC3D1, CDT1, NABP2, TFRC,
KRT80, LOC100128653, FOXO6, PLEKHJ1, RALBP1, COL17A1, CCNP, UBALD1, WHR1, TRMT61A, SLC38A1, MAGI1, RPL13, ATAD3B, UBE2J2, MIP, SH2B1, TSLIG3C, CFAP61, FAM229A, BRMS1, CHTOP, FER1L5, DDB1, LINC01560,
CCDC7, TREX2, LOC100287049, SNORD88B, CYTH1, DCTPP1, SAPCD2, JPT1, CATSPER2, BCL7C, SLC25A10, CAPN15, MIR2110, CCNQ, CDHR5, CCDC127, USP31, LRRC14, SORD, MBD3, TNIP2, MIR3176, PUF60, TDG, RBM15,
MIB2, TET3, SLC10A3, CFAP73, PRPF31, MTHFSD, ZNF876P, PPP1R16A, PKP2, NECAP2, SH3GLB2, PLCXD2, AKR1C3, SFXN5, LOC100130172, IL18BP, TELO2, CYP27B1, KLF13, MRPL21, MIR564, ZC3H3, PCSK7, SNORC, GGN,
PROSER3, RBM14-RBM4, BNIP1, ZNRF2P1, FBXO46, PSMD5, SMG1P5, STRN4, TMEM120B, UBL4A, DYRK1B, MIR3615, TRERF1, SF1, SNIP1, NHERF1, PIAS4, KANSL1-AS1, POLD1, MIR3656, ZBTB39, DHFR, SAXO4, SEC14L1, EOLA2,
CLEC16A, ITPKC, NBPF1, EPN1, GRIK5, FADD, LPIN2, REM2, PLEKHA7, TEX14, DMWD, PCDH12, CCDC24, EXOC7, CFAP210, SNRNP70, CCNT1, SRD5A1, VPS37C, MTA2, TEN1-CDK3, MRTFB, IFITM10, TPGS1, PNRC2,
CDH26, LOC100506235, JPT2, NUAK2, ZNF628, NDUFS6, H1-4, FTSJ1, TLR9, SKOR1, GOLGA2P5, VPS39, FANCA, SMIM22, DPH7, EXO5, CCDC88C, GPN1, EDC3, BBS1, PAIP1, JMJD7, KIAA1958, SUV39H1, CENPT,
CALM3, ZNF75D, COMMD5, TTC7A, ZNF496, MIR4442, TSPAN17, ADCY7, MAST2, CASP6, XRCC3, SAP30L, SPTY2D1, SAP30BP, PNPLA2, SACK1E, ATF3, RBM4B, SZRD1, ARMC7, RAB3IP, SMIM12, ARHGAP27, HID1, PRR19,
SPEN-AS1, ATAD3A, FEN1, UPK3BL1, HINFP, CHTF18, LCOR, LOC646021, REXO4, PAM16, NPR3, PRELID1, AKR1A1, FBRS, H3C10, KCTD10, C4B, TSC2, SNAI3, NFATC2IP, ARHGAP26, ENDOV, YIF1A, ASMTL-AS1, AKR7L,
DLGAP3

Gene list: COLO 849
